ABLIM1 (Homo sapiens): relations recorded in curated interaction databases

ABLIM1 interacts with ABCE1 (BioGRID) [PMID 25659154]; ABRA (BioGRID) [PMID 17194709]; ACTB (IntAct/BioGRID) [PMID 9245787, 26496610, 31585087, 34079125]; ACTG1 (HPRD) [PMID 9245787]; ADAT3 (BioGRID) [PMID 33961781]; AHCY (IntAct) [PMID 28877994]; ANLN (IntAct/BioGRID) [PMID 26496610, 31586073]; APBA1 (BioGRID) [PMID 33961781]; APP (BioGRID) [PMID 21832049]; ARHGEF6 (BioGRID) [PMID 32203420]; ASB18 (BioGRID) [PMID 24337577]; ATG16L1 (BioGRID) [PMID 30196744]; BCL2L1 (BioGRID) [PMID 27684187]; BCO1 (IntAct/BioGRID) [PMID 28514442, 33961781]; BEGAIN (IntAct/BioGRID/HPRD) [PMID 16189514]; BPGM (IntAct) [PMID 31585087]; BSG (BioGRID) [PMID 34709727]; BTF3 (BioGRID) [PMID 33644029]; C11orf52 (BioGRID) [PMID 34079125]; CALCOCO2 (IntAct/BioGRID/HPRD) [PMID 16189514]; CAPZA2 (IntAct/BioGRID) [PMID 26496610]; CARD9 (IntAct/BioGRID) [PMID 25416956]; CASK (IntAct/BioGRID) [PMID 25852190, 32707033]; CASS4 (IntAct) [PMID 31413325]; CBY1 (IntAct/BioGRID) [PMID 27173435].
ABLIM1 interacts with CCDC57 (IntAct/BioGRID) [PMID 32296183]; CCDC8 (BioGRID) [PMID 24711643]; CDH1 (BioGRID) [PMID 25468996]; CDK2 (IntAct/BioGRID) [PMID 26496610]; CDK9 (BioGRID) [PMID 26209609]; CENPJ (IntAct/BioGRID) [PMID 26638075]; CEP128 (IntAct/BioGRID) [PMID 26638075]; CEP19 (IntAct/BioGRID) [PMID 26638075]; CEP89 (IntAct/BioGRID) [PMID 26638075]; CFTR (IntAct) [PMID 36012204]; CHMP4B (BioGRID) [PMID 31586073]; CHMP4C (BioGRID) [PMID 31586073]; CIT (BioGRID) [PMID 31586073]; CTBP1 (IntAct) [PMID 31041561]; CTNNA1 (BioGRID) [PMID 37381005]; CTTN (IntAct) [PMID 28877994]; CUL3 (BioGRID) [PMID 35563538]; CYB5D2 (IntAct/BioGRID) [PMID 28514442, 33961781]; CYLD (BioGRID) [PMID 27591049]; DAPK1 (IntAct/BioGRID) [PMID 29513927]; DBN1 (IntAct/BioGRID) [PMID 26496610]; DDX39B (BioGRID) [PMID 27684187]; DOCK8 (BioGRID) [PMID 32203420]; ECT2 (BioGRID) [PMID 31586073]; EGFR (IntAct/BioGRID) [PMID 31585087, 35384245].
ABLIM1 interacts with EHD4 (IntAct) [PMID 31585087]; ENG (IntAct) [PMID 31540324]; EPB41L4A (BioGRID) [PMID 34079125]; ESR1 (IntAct/BioGRID) [PMID 31527615]; ESR2 (BioGRID) [PMID 29509190]; EZR (BioGRID) [PMID 34079125]; FBF1 (IntAct/BioGRID) [PMID 26638075]; FGFR1 (IntAct/BioGRID) [PMID 35384245]; FGFR4 (IntAct/BioGRID) [PMID 35384245]; FHL2 (IntAct/BioGRID) [PMID 32296183]; FLNA (IntAct/BioGRID) [PMID 26496610]; FLOT1 (BioGRID) [PMID 34079125]; FRMD4B (IntAct) [PMID 31585087]; GFAP (BioGRID) [PMID 34079125]; GLDC (BioGRID) [PMID 34244482]; GOLGA2 (IntAct/BioGRID/HPRD) [PMID 16189514]; GRB2 (IntAct) [PMID 12577067]; HNF4A (BIND) [PMID 14988562]; HNRNPL (BioGRID) [PMID 28611215]; HOOK2 (IntAct/BioGRID/HPRD) [PMID 16189514]; HSF2BP (IntAct/BioGRID) [PMID 32296183]; HSPA1A (BioGRID) [PMID 32687490]; HSPA1B (BioGRID) [PMID 32687490]; HSPA7 (BioGRID) [PMID 32687490]; HSPA8 (BioGRID) [PMID 32687490].
ABLIM1 interacts with HUNK (IntAct) [PMID 35914814]; IFITM1 (BioGRID) [PMID 34709727]; IFITM3 (BioGRID) [PMID 34709727]; IMPA2 (IntAct/BioGRID) [PMID 30833792]; IQGAP1 (IntAct/BioGRID) [PMID 26496610]; KCNJ12 (BioGRID/HPRD) [PMID 15024025]; KCNJ2 (IntAct) [PMID 32541000]; KIAA0753 (BioGRID) [PMID 24613305]; KIF14 (BioGRID) [PMID 31586073]; KIF20A (BioGRID) [PMID 31586073]; KLHL40 (IntAct/BioGRID) [PMID 28514442, 33961781]; KRAS (BioGRID) [PMID 34079125]; KRT15 (IntAct/BioGRID/HPRD) [PMID 16189514]; LDOC1 (IntAct/BioGRID/HPRD) [PMID 16189514]; LIMA1 (IntAct/BioGRID) [PMID 26496610]; LIN7C (IntAct/BioGRID) [PMID 26186194, 28514442, 33961781]; LRRK2 (IntAct/BioGRID) [PMID 29513927]; LUZP4 (BioGRID) [PMID 25662211]; LYN (BioGRID) [PMID 34079125]; MAPRE1 (IntAct/BioGRID) [PMID 26496610, 34079125]; MAPRE3 (BioGRID) [PMID 34079125]; MAPT (IntAct) [PMID 35063084]; MARCKS (BioGRID) [PMID 34079125]; MED21 (IntAct/BioGRID) [PMID 28514442, 33961781]; MFHAS1 (IntAct/BioGRID) [PMID 29513927].
ABLIM1 interacts with MOB4 (BioGRID) [PMID 37536630]; MPP2 (IntAct/BioGRID) [PMID 28514442, 33961781]; MYC (BioGRID) [PMID 35013218]; MYH9 (IntAct/BioGRID) [PMID 26496610]; MYO18A (IntAct/BioGRID) [PMID 26496610]; MYO19 (IntAct/BioGRID) [PMID 26496610]; MYO1C (IntAct/BioGRID) [PMID 26496610]; NAA40 (BioGRID) [PMID 33916271]; NAPA (IntAct) [PMID 28877994]; NAPG (IntAct) [PMID 28877994]; NCBP2 (IntAct) [PMID 32960270]; NINL (IntAct/BioGRID) [PMID 26638075]; NMT1 (IntAct/BioGRID) [PMID 26186194, 28514442, 33961781]; NPC1 (BioGRID) [PMID 33144569]; NRP1 (BioGRID) [PMID 34709727]; NTRK2 (IntAct/BioGRID) [PMID 35384245]; NTRK3 (IntAct/BioGRID) [PMID 35384245]; OCLN (BioGRID) [PMID 34079125]; ODF2 (IntAct/BioGRID) [PMID 26638075]; PARP1 (BioGRID) [PMID 35013556]; PDLIM7 (IntAct/BioGRID) [PMID 26496610]; PEAK1 (IntAct) [PMID 31585087]; PFN1 (BioGRID) [PMID 34079125]; PHGDH (IntAct) [PMID 28877994]; PLEKHA7 (IntAct) [PMID 28877994].
ABLIM1 interacts with PML (BioGRID) [PMID 34795231]; PPP1CB (IntAct/BioGRID) [PMID 26496610]; PRKN (BioGRID) [PMID 35256949]; PRNP (BioGRID) [PMID 36543142]; PRPH (BioGRID) [PMID 34079125]; PTPRD (IntAct/BioGRID) [PMID 22305495]; PXN (BioGRID) [PMID 34079125]; RALBP1 (IntAct/BioGRID) [PMID 31980649]; RDX (BioGRID) [PMID 34079125]; RHOB (BioGRID) [PMID 34079125]; RICTOR (BioGRID) [PMID 33061800]; RNF4 (BioGRID) [PMID 29180619]; RNF43 (BioGRID) [PMID 34702444]; RNF6 (BioGRID) [PMID 27684187]; RPN1 (IntAct) [PMID 28877994]; RPRD1B (IntAct) [PMID 28877994]; RPSA (IntAct) [PMID 28877994]; RRBP1 (IntAct) [PMID 28877994]; RSPRY1 (IntAct) [PMID 28877994]; SAFB (IntAct) [PMID 28877994]; SCLT1 (IntAct/BioGRID) [PMID 26638075]; SDC4 (IntAct) [PMID 28877994]; SEC13 (IntAct) [PMID 28877994]; SEC23A (IntAct) [PMID 28877994]; SEC23B (IntAct) [PMID 28877994].
ABLIM1 interacts with SEC24C (IntAct) [PMID 28877994]; SEH1L (IntAct) [PMID 28877994]; SEMA7A (IntAct) [PMID 28877994]; SEPHS1 (IntAct) [PMID 28877994]; SEPSECS (IntAct/BioGRID) [PMID 26186194, 28514442, 33961781]; SEPTIN2 (IntAct) [PMID 28877994]; SEPTIN7 (IntAct) [PMID 28877994]; SERPINH1 (IntAct) [PMID 28877994]; SET (IntAct) [PMID 28877994]; SETD1A (IntAct) [PMID 28877994]; SF1 (IntAct) [PMID 28877994]; SFN (IntAct/BioGRID) [PMID 15778465, 36931259]; SFPQ (IntAct) [PMID 28877994]; SGF29 (IntAct) [PMID 28877994]; SGTA (IntAct) [PMID 28877994]; SH2D1B (BioGRID) [PMID 33961781]; SH3GL1 (IntAct) [PMID 28877994]; SH3KBP1 (IntAct) [PMID 28877994]; SHKBP1 (IntAct) [PMID 28877994]; SIPA1L3 (IntAct) [PMID 28877994]; SLBP (IntAct) [PMID 28877994]; SMN1 (IntAct) [PMID 28877994]; SMN2 (IntAct) [PMID 28877994]; SMTN (IntAct) [PMID 28877994]; SNRNP70 (IntAct) [PMID 28877994].
ABLIM1 interacts with SNW1 (IntAct) [PMID 28877994]; SNX27 (BioGRID) [PMID 34315543]; SNX9 (IntAct) [PMID 28877994]; SORBS1 (IntAct) [PMID 28877994]; SORBS2 (IntAct) [PMID 28877994]; SPINT1 (IntAct) [PMID 28877994]; SPTAN1 (IntAct) [PMID 28877994]; SPTBN1 (IntAct) [PMID 28877994]; SQSTM1 (IntAct/BioGRID) [PMID 28877994, 34079125]; SRC (IntAct) [PMID 28877994]; SREBF2 (IntAct/BioGRID) [PMID 20936779]; SRRM2 (IntAct) [PMID 28877994]; SRRT (IntAct) [PMID 28877994]; SSR1 (IntAct) [PMID 28877994]; SSX2IP (IntAct/BioGRID) [PMID 26638075]; STIL (IntAct/BioGRID) [PMID 26638075]; STOML2 (IntAct) [PMID 28877994]; STON2 (IntAct) [PMID 28877994]; STX7 (BioGRID) [PMID 34079125]; SUZ12 (BioGRID) [PMID 24457600]; SYNE3 (BioGRID) [PMID 34079125]; SYNPO (IntAct/BioGRID) [PMID 26496610]; TMOD1 (BioGRID) [PMID 34079125]; TRAF2 (IntAct/BioGRID/HPRD) [PMID 16189514]; TRIM25 (BioGRID) [PMID 29117863].
ABLIM1 interacts with TSC22D4 (IntAct/BioGRID/HPRD) [PMID 16189514]; TTN (IntAct/BioGRID) [PMID 23414517]; USHBP1 (IntAct/BioGRID/HPRD) [PMID 16189514]; VAV1 (IntAct/BioGRID) [PMID 32203420]; VBP1 (IntAct/BioGRID) [PMID 26496610]; VCP (BioGRID) [PMID 29540532]; VIM (IntAct/BioGRID/HPRD) [PMID 16189514, 34079125]; VIRMA (BioGRID) [PMID 29507755]; VPS33B (BioGRID) [PMID 29778605]; WDR77 (BioGRID) [PMID 28977470]; WWC1 (BioGRID) [PMID 33961781]; XPO1 (BioGRID) [PMID 26673895]; YWHAB (IntAct/BioGRID) [PMID 24255178, 28514442, 33961781, 35271311, 36931259]; YWHAE (IntAct/BioGRID) [PMID 17979178, 35271311, 36931259]; YWHAG (IntAct/BioGRID/HPRD) [PMID 15324660, 28514442, 33961781, 35271311, 36931259]; YWHAH (IntAct/BioGRID) [PMID 17979178, 28514442, 33961781, 35271311, 36931259]; YWHAQ (IntAct/BioGRID) [PMID 28514442, 33961781, 36931259]; YWHAZ (IntAct/BioGRID) [PMID 28514442, 33961781, 35271311, 36931259]; ZMYM1 (IntAct) [PMID 25852190]; ZRANB1 (BioGRID) [PMID 35944360]; ZYX (BioGRID) [PMID 34079125].